Gene set: regulation of programmed cell death (GO:0043067)
Species: Drosophila melanogaster
Database: FlyEnrichr library GO Biological Process GeneRIF Predicted zscore
Set type: genes predicted for the term from their co-expression with genes already linked to it

Genes (59):
- 14-3-3zeta (14-3-3zeta)
- 18w (18 wheeler)
- aPKC (atypical protein kinase C)
- babo (baboon)
- bowl (brother of odd with entrails limited)
- Cad99C (Cadherin 99C)
- chn (charlatan)
- Cirl (Calcium-independent receptor for alpha-latrotoxin)
- dac (dachshund)
- Dad (Daughters against dpp)
- dally (division abnormally delayed)
- DCP2 (Decapping protein 2)
- DIP2 (DISCO Interacting Protein 2)
- disp (dispatched)
- drl (derailed)
- ds (dachsous)
- ec (echinus)
- EcR (Ecdysone receptor)
- emc (extra macrochaetae)
- Eph (Eph receptor tyrosine kinase)
- esn (espinas)
- Fak (Focal adhesion kinase)
- Fas3 (Fasciclin 3)
- fng (fringe)
- ft (fat)
- fz2 (frizzled 2)
- Gli (Gliotactin)
- heph (hephaestus)
- ihog (interference hedgehog)
- Inx2 (Innexin 2)
- Kdm2 (Lysine demethylase 2)
- kug (kugelei)
- Lar (Leukocyte-antigen-related-like)
- Mkk4 (MAP kinase kinase 4)
- mle (maleless)
- Nrx-IV (Neurexin IV)
- Pcf11 (Pcf11 cleavage and polyadenylation factor subunit)
- Pka-C1 (Protein kinase, cAMP-dependent, catalytic subunit 1)
- PlexB (Plexin B)
- Psi (P-element somatic inhibitor)
- pum (pumilio)
- robo1 (roundabout 1)
- sano (serrano)
- sd (scalloped)
- Sema1a (Semaphorin 1a)
- Sema2b (Semaphorin 2b)
- Ser (Serrate)
- shg (shotgun)
- sinu (sinuous)
- tara (taranis)
- TBPH (TAR DNA-binding protein-43 homolog)
- Ten-a (Tenascin accessory)
- tkv (thickveins)
- Toll-7 (Toll-7)
- vari (varicose)
- wdb (widerborst)
- wnd (wallenda)
- Wnt5 (Wnt oncogene analog 5)
- Zyx (Zyxin)
